Organism: Mus musculus
Source: Alliance of Genome Resources curated wild-type expression
Aspect: anatomical structure

Genes expressed here (5):
- Vasn (vasorin): (TS28, RNA in situ) PMID:15247411
- Gata6 (GATA binding protein 6): (TS26, RNA in situ) PMID:8660897
- Kcnc3 (potassium voltage gated channel, Shaw-related subfamily, member 3): (TS23, RNA in situ) PMID:21267068
- Ccn2 (cellular communication network factor 2): (TS23, RNA in situ) PMID:21267068
- Fgf17 (fibroblast growth factor 17): (TS24, RNA in situ) PMID:10381577

Structure: descending thoracic aorta
Identifier: EMAPA:18605
Parent terms: part of thoracic aorta; part of descending aorta
